Organism: Saccharomyces cerevisiae S288C
Source: Saccharomyces Genome Database phenotype annotations

Genes whose perturbation gives this phenotype (1):
- GCN5 (histone acetyltransferase GCN5): null, classical genetics PMID:19099397

Phenotype: resistance to chemicals: decreased (cyclopentylidene-[4-(4-chlorophenyl)thiazol-2-yl]hydrazone)
Parent terms: is a resistance to chemicals: decreased
